# MP0009389 abnormal extracutaneous pigme

Organism: Mus musculus
Source: Enrichr library MGI Mammalian Phenotype Level 3
Set type: genes associated with a phenotype

Genes (130):
Abca4, Dcc, Ap3b1, Ap3d1, Apob, Arhgap35, BALN2, Bbs4, Best1, Bloc1s3, Bloc1s4, Bloc1s5, Bloc1s6, Bmp7, Bmpr1a, CAL7, Casp3, Ccl2, Ccr2, Cdkn1b, Cep290, Chm, CHTL, Clcn2, Cln8,
Cp, Crx, Ctns, Dct, Dph1, Dtnbp1, Rho, Ece1, Ednrb, Efemp1, Elovl4, Fas, Fat1, Foxc1, Foxc2, Fuz, Gas1, ge, Gnpat, GPG2, GPG3, GPG4, Gpnmb, Gpr143, Hps1,
Hps3, Hps4, Hps5, Hps6, Hs2st1, Kit, Kitl, Ldlr, Lgi1, Lmo7, Lrp5, Lyst, Mab21l1, Mab21l2, Med1, Mertk, Mitf, Myo7a, Naglu, Ncoa6, Ndp, Nf1, Nphp4, Nr2f1, Oat,
Oca2, Otx2, Pax2, Pax6, Pdgfb, Pdgfc, Pdpk1, Phactr4, Pitx3, Pknox1, Prkci, Prom1, Prph2, Rab27a, Rab38, Rbp1, RDP, RGSC1755, RGSC1820, Rpe65, Rs1, RU2L, Rxra, S1pr2, Saxo6,
Sema3c, Sema4a, Serpinc1, Serpinf1, SKC22, SKC23, Slc24a5, Slc26a4, Slc45a2, Sod2, Supt20, Tbc1d32, Tfap2a, Timp3, Tlr4, TMGC22, TMGC23, TMGC25, TMGC29, Trappc6a, Tub, Tulp1, Tyr, Tyrp1, Unc119,
UWL, Vldlr, Vps33a, Vsx2, WUF
